Organism: Mus musculus (genes given as human orthologs)
Source: Harmonizome dataset ChEA Transcription Factor Binding Site Profiles
Set type: transcription factor binding site profile
Association: gene-transcription factor binding site profile associations from low-throughput or high-throughput transcription factor functional studies
Measurement: association by data aggregation

Genes (31):
ABI2, ADGRB3, AFF3, ANKRD39, BAG2, BMPR2, CNPPD1, CTDSP1, CUL3, DNER, DNPEP, EPHA4, FAM178B, GPR45, HSPD1, IGFBP2, IRS1, KANSL1L, KLF7, LIPT1, LOC100652824, MCMDC2, MRPL44, PAX3, RDH10,
REV1, RPL37A, SDHAF4, SF3B1, TCEA1, TFAP2B

Set: RBPJ-22232070-NCS-MOUSE
Study: PMID:22232070
